Organism: Saccharomyces cerevisiae S288C
Source: Saccharomyces Genome Database phenotype annotations

Genes whose perturbation gives this phenotype (2):
- SFA1 (bifunctional alcohol dehydrogenase/S-(hydroxymethyl)glutathione dehydrogenase): null, classical genetics PMID:19463791
- YHB1 (flavohemoglobin): null, classical genetics PMID:19463791

Phenotype: resistance to chemicals: decreased (peroxynitrite)
Parent terms: is a resistance to chemicals: decreased
